FOXH1
Homo sapiens, miEAA, NPInter mature

microRNAs (31):
hsa-miR-106a-3p, hsa-miR-196b-3p, hsa-miR-199a-5p, hsa-miR-199b-5p, hsa-miR-212-5p, hsa-miR-296-3p, hsa-miR-29a-5p, hsa-miR-29b-2-5p, hsa-miR-3064-3p, hsa-miR-3184-3p, hsa-miR-326, hsa-miR-330-3p, hsa-miR-331-3p, hsa-miR-338-3p, hsa-miR-378a-5p, hsa-miR-378b, hsa-miR-378c, hsa-miR-378d, hsa-miR-378e, hsa-miR-378f, hsa-miR-378h, hsa-miR-378i, hsa-miR-422a, hsa-miR-485-3p, hsa-miR-520f-3p,
hsa-miR-532-3p, hsa-miR-6504-3p, hsa-miR-665, hsa-miR-6884-5p, hsa-miR-760, hsa-miR-874-3p
